Phenotype: abnormal posterior cranial fossa morphology
Species: Mus musculus
Database: Mouse Genome Informatics, Mammalian Phenotype annotations of single-gene genotypes
Description: any structural anomaly of the most inferior and deepest of the cranial fossae, located between the foramen magnum and tentorium cerebelli, which houses the brainstem and cerebellum; it is bounded anteriorly and medially by the dorsum sellae of the sphenoid bone; anteriorly and laterally by the superior border of the petrous part of the temporal bone; and posteriorly by the internal surface of the squamous part of the occipital bone; its floor consists of the mastoid part of the temporal bone and the squamous, condylar and basilar parts of the occipital bone
Identifier: MP:0030309
Synonyms: abnormal fossa cranii posterior morphology
Parent terms: is a abnormal cranial fossa morphology
Child terms with annotated genes: abnormal internal auditory canal morphology (1); abnormal vestibular aqueduct morphology (2); abnormal foramen magnum morphology (8); abnormal hypoglossal canal morphology (10)

Genes whose perturbation gives this phenotype (2):
- Tmem67 (transmembrane protein 67): Tmem67<tm1Dgen>/Tmem67<tm1Dgen> PMID:23283079
- Mks1 (MKS transition zone complex subunit 1): Mks1<tm1a(EUCOMM)Wtsi>/Mks1<tm1a(EUCOMM)Wtsi> PMID:23454480

Further genes annotated to more specific terms (21):
Actn4, Ank, Chtop, D930028M14Rik, Dbn1, Fgfr3, Fgfrl1, Foxc1, Gas1, H13, Idua, Ltap1, Ltbp3, Nsun2, Pou3f4, pr, Prrc2b, Pth1r, Sh3pxd2a, Slc26a4, Tbx15
